Organism: Candida parapsilosis CDC317
Source: Gene Ontology annotations
Aspect: biological process
Evidence codes: IEA electronic annotation

Genes annotated directly (1):
- MYO2 (myosin 2): acts upstream of or within, IEA

GO term: actin filament bundle retrograde transport
A process of actin filament bundle distribution that results in the arrangement of actin filament bundles from the periphery toward the interior of the cell.
Identifier: GO:0061573
Parent terms: is a actin filament bundle distribution
